formin
Homo sapiens, Harmonizome dataset GeneRIF Biological Term Annotations

Set type: biological term
Association: gene-biological term associations from literature-supported statements describing functions of genes
Measurement: association by literature curation

Genes (14):
- DAAM1 (dishevelled associated activator of morphogenesis 1)
- DAAM2 (dishevelled associated activator of morphogenesis 2)
- DIAPH2 (diaphanous related formin 2)
- FHOD1 (formin homology 2 domain containing 1)
- FMN2 (formin 2)
- FMNL1 (formin like 1)
- FMNL3 (formin like 3)
- INF2 (inverted formin 2)
- MIR335 (microRNA 335)
- NCKIPSD (NCK interacting protein with SH3 domain)
- ROCK1 (Rho associated coiled-coil containing protein kinase 1)
- SPIRE1 (spire type actin nucleation factor 1)
- SRC (SRC proto-oncogene, non-receptor tyrosine kinase)
- SRGAP2 (SLIT-ROBO Rho GTPase activating protein 2)
